# ZNF124 (zinc finger protein 124)

Organism: Homo sapiens
Source: ChEA3 tissue library, innate immunity
Content: genes co-expressed with the factor in samples of this tissue

Co-expressed genes (300):
SFT2D2, EFCAB13, BIRC6, TANGO6, UTRN, SETX, VTI1A, LNPEP, ZNF100, ANKRD44, KDM5A, TBCK, ZNF736, LPP, GDAP2, MRE11, CENPC, RP11-252A24.2, FRRS1, UHMK1, PUS7L, CCDC18, GDI2, CDC40, ZNF808,
TOR1AIP2, DTWD2, MOB1A, LRRC57, DNM1P47, WDR7, MTO1, PLCG2, TMPPE, H4C16, INIP, ASPA, IFNK, MAN2A1, POLK, SAR1B, HMBOX1, ABHD18, ACAP2, RP11-225N10.3, UBE2W, CEP350, CNOT6L, ATAD2B, TPP2,
FAABTP, ZNF765, ABCA9, BNIP2, SLC60A2, VPS13C, B4GALNT2, ZNF490, CCDC125, RP11-315D13.1, ATL3, ZNF430, PIK3CG, CEP192, MIS18BP1, ZNF761, MAP3K1, ZNF141, POFUT3, SCAF11, UBR2, NCOA3, PHACTR2, GANC, ITCH,
ATM, PPIP5K2, NCKAP1L, DOCK11, USP8, SNX14, ZNF652, PRORP, UEVLD, LTN1, YES1P1, RP11-463D19.2, CLN5, NUP42, SMG1P1, SMG1P5, ABRAXAS1, AQR, PIBF1, INTS8, ZNF805, SMG1P3, NRDE2, TBC1D31, ZNF75A,
HELB, CAT, DISC1, DMXL1, ATE1, H4C5, COPB1, TAS2R13, TRAPPC8, TIGD1, LYPLA1, H4C4, LIAS, PLLP, VCPIP1, QTRT2, TRAPPC11, COX18, CCDC66, METTL25, SYAP1, SLC33A1, PGBD2, TSNAX-DISC1, PCBD2,
MCPH1, TM9SF2, MBNL1, MPHOSPH9, CTD-2245F17.3, RP11-244H3.4, NRSN1, ETNK1, TSNAX, ZNF543, GOLGA2P5, WASHC4, CYSLTR1, ZMYM6, WAPL, TRIM38, SPG11, RIMBP3, AL356053.1, GNL3L, METTL8, SLC14A2, ZNF800, SLC30A7, NUDT6,
NUP43, DHX29, CTC-527H23.1, RBL1, PPARA, MTRNR2L12, ASB14, DPP8, SGK3, H4C13, AL109923.1, GALK2, BKGD, RP11-608O8.2, THUMPD1, SYK, C12orf60, SEPSECS, CCDC144BP, ZNF486, DIS3L, SERAC1, AFG1L, NME6, GTF2H2C,
PPEF2, ULK4, GXYLT1P3, NUFIP2, HPS5, RNF6, OTULIN, SFXN2, ZNF440, MSH3, ATR, DOCK10, GXYLT1P4, CCL28, SLC9A7, C4BPB, NIN, ALPK1, RAD51B, TRPS1, CYP20A1, ZNF780A, UGGT1, MLANA, VPS54,
ZNF2, CDKAL1, LONP2, H4C8, MALL, SP3, RP11-568K15.1, GCNT2, ZNF439, YWHAQP5, ZNF252P, ZGRF1, PDXDC2P, H4C2, TPK1, INTS6, ZBTB3, CMTM6, GTF2H2, PARP4, MAN1A1, WHAMMP3, HMGB1P14, AC002543.2, H2AC20,
NIPSNAP3B, ZNF675, RP11-1070B7.3, MCM9, ZNF37A, DYNAP, PLEKHA2, ARHGAP15, TMC2, CTD-2026D20.3, ATP11B, DOCK2, FGD4, ANAPC5, MORC3, SKIC3, GPR79P, RAPGEF6, DENND4C, BPNT1, IQGAP1, CCDC91, C4orf36, TRABD2A, USP33,
SPRTN, ZNF426, KCTD18, TRAPPC3L, ZNF551, TAF8, NSFP1, ARFGEF2, RP11-177N22.2, IKZF1, ATP6V0A2, RICTOR, ANKRD20A5P, MMS22L, ZNF788P, CASP8, ITPR2, SLFN12L, DGLUCY, CPSF2, ZNF429, ZNF680, ADAT1, MIER1, NUGGC,
RNF125, RAB11FIP1, SPATA6L, XPO4, TRPM7, OLA1P3, SENP5, FBXO9, ZNF557, ZNF791, TMEM33, RELCH, ZNF845, MTRFR, MR1, RNASEH2B, EIF2AK4, COG2, ATP10D, FGD2, EDDM3CP, ZNF101, TAS2R18P, MAGT1, CYP4V2
